# antennal lobe glomerulus VA1v

Organism: Drosophila melanogaster
Source: FlyBase phenotype annotations (phenotypic class, or the anatomical structure affected)

VA1 glomerulus ventral to VA1d (Couto et al., 2005). It is larger in males than females (Grabe et al, 2016).

Genes whose perturbation gives this phenotype (10):
- Chi (Chip): Chi<e5.5> PMID:17276922
- acj6 (abnormal chemosensory jump 6): acj6<6> (somatic clone) PMID:17276922
- ct (cut): ct<db3> PMID:17276922; ct<C145> (somatic clone) PMID:17276922
- kug (kugelei): kug<N103-2> (adult stage) PMID:39055932
- tup (tailup): tup<1> PMID:17276922; tup<isl-1> (somatic clone) PMID:17276922
- GluClalpha (Glutamate-gated chloride channel subunit alpha): GluClα<unedited> PMID:39231215
- Bacc (Bacchus): Bacc<15.5A> PMID:36695023
- Dscam1 (Down syndrome cell adhesion molecule 1): Dscam1<unspecified> (somatic clone) PMID:16474389
- nub (nubbin): nub<2> PMID:17220884
- fru (fruitless): fru<GAL4.P1.D> (adult stage, male) PMID:33326795

Identifier: FBbt:00007363
Synonyms: antennal lobe glomerulus VA1 ventral compartment; VA1lm; VA1v
Parent terms: is a antennal lobe glomerulus VA1; is a adult olfactory antennal lobe glomerulus
